# mesenchymal to epithelial transition involved in metanephros morphogenesis

Organism: Homo sapiens
Source: miEAA, miRPathDB GO Biological process mature

microRNAs (4):
hsa-miR-199a-5p, hsa-miR-199b-5p, hsa-miR-223-3p, hsa-miR-744-5p
